GO term: histone H3S28 kinase activity
Species: Mus musculus
Database: Gene Ontology annotations
Description: Catalysis of the reaction: histone H3-serine (position 28) + ATP = histone H3-phosphoserine (position 28) + ADP. This reaction is the addition of a phosphate group to the serine residue at position 28 of histone H3.
Identifier: GO:0044022
Synonyms: histone kinase activity (H3-S28 specific); histone serine kinase activity (H3-S28 specific); histone-serine kinase activity (H3-S28 specific)
Parent terms: is a protein serine/threonine kinase activity; is a histone H3 kinase activity
Aspect: molecular function
Evidence codes: IDA direct assay; IEA electronic annotation; ISO sequence orthology; ISS sequence or structural similarity

Genes annotated directly (3):
- Aurkb (aurora kinase B): enables, IDA PMID:24034696
- Rps6ka4 (ribosomal protein S6 kinase A4): enables, ISS; IEA; ISO
- Rps6ka5 (ribosomal protein S6 kinase A5): enables, ISS; IEA; ISO; ISS PMID:12773393
